Disease: folic acid deficiency anemia
Species: Drosophila melanogaster
Database: Alliance of Genome Resources disease annotations
Description: A nutritional deficiency disease that is characterized by a decrease in red blood cells due to lack of folate, has material basis in insufficient folic acid in diet, hemolytic anemia, alcoholism, and/or certain medicines.
Identifier: DOID:14026
Synonyms: folate-deficiency anaemia; folate-deficiency anemia; folate-deficient megaloblastic anaemia; folic acid deficiencies; folic acid deficiency; folic acid deficiency anaemia
Parent terms: is a anemia; is a Vitamin B Deficiency
Child terms with annotated genes: hereditary folate malabsorption (7)
Evidence codes: IEA electronic annotation

Associated genes (3):
- CG17036 (uncharacterized protein): implicated via orthology, IEA based on folt-1 (Cel)
- CG14694 (uncharacterized protein): implicated via orthology, IEA based on folt-1 (Cel)
- CG6574 (uncharacterized protein): implicated via orthology, IEA based on folt-1 (Cel)

Further genes annotated to more specific terms (7):
CG30345 CG8008 CG30344 CG15890 CG42514 CG8046 CG15553
